# OVIDUCT

Organism: Homo sapiens
Source: Enrichr library TISSUES Experimental 2025
Set type: genes or proteins expressed in a tissue or cell type
Resource: https://tissues.jensenlab.org/Search

Genes (2467):
ALX1, IRX6, CCDC6, ADCK2, ADGRL1, PPIB, MAGEB5, SLC9B2, MEIS3, ZKSCAN2, AMMECR1, GALE, ISM1, PNPO, SPEF2, AXIN1, ZFAND2A, HACD1, ENKUR, GATAD2B, ZDHHC5, COQ8A, VPS37B, KRT40, KPNB1,
CCDC198, ZNF165, FAM50A, AMZ1, TPPP2, HTR1D, DEPDC7, SZRD1, RPS20, SARNP, PRKCI, FANCE, IKBKG, RNF121, LRRC57, RSRC1, TRIP11, RIBC2, KIF2A, TPRN, CDT1, BCLAF1, TSHZ1, CENPL, GRAMD2B,
PEX5, UBXN11, FIG4, UBE3B, EFTUD2, FIGN, PUSL1, RMDN3, ANKS1B, TXN2, SUCLG1, CANT1, CCDC43, RMND5B, CCDC51, DRC11, HOXB9, DHFR, ESR1, SPX, YY2, IFFO2, MCHR1, SRRM4, COA4,
PCDHB6, LRRN4, MAP1S, BCO1, IDH2, A4GALT, RAD51B, DALRD3, CPXM2, PSMC2, FHIP2B, CERT1, WFDC8, SERBP1, STARD10, TTF1, ZCCHC8, ZSCAN22, EIF3J, OR8K1, TMEM35B, THSD7B, CFDP1, SH3PXD2A, NDUFB4,
FBH1, RBM34, POLR2H, HMG20A, AP5Z1, FAM110D, SAMD15, GIT1, TRIM44, DNAI3, ATF7IP, NDUFAF2, RASSF2, TMF1, CBLL1, CLDN15, IFITM3, VCL, CNOT12, ARMH1, PTGR2, SPAG5, GM2A, MGMT, DCHS2,
SLC4A8, PSMB1, KCNJ2, ZFHX4, FKBP15, DAPL1, AKAP13, ZNF7, USP17L15, BRIX1, UQCRC1, STK33, PLXNB2, DPYSL2, THRAP3, BBS2, USP17L18, IMMP2L, SLC44A3, DOHH, ZNF646, ASRGL1, CFAP157, POLR3E, NPEPPS,
PHF23, GSTK1, DYDC2, DYNLRB1, ZBED3, IL10, CROCC2, ZNF687, PAFAH1B1, TBC1D15, CHD9, DCTN1, MCAT, LRRC73, TRO, EXTL1, LZTFL1, MACROH2A1, HSP90AB1, REC8, NR1D1, CAPN1, PEX26, ABCG4, FAM193B,
TMEM184C, TTC33, PHC1, COPA, MLF1, CT83, MAST3, KRT37, RUFY1, SNAI1, ASB6, AKR1C3, SOCS1, SRSF6, CENPI, DIS3L, COPS6, RHBDD3, TAF5, CABP5, BYSL, LRRC53, AKAP1, TREM1, OTUD7A,
VASP, TRIP4, TPI1, PTPN9, GPAT4, AKAP8L, FSD1L, KCNJ4, GSR, CSNK1D, ARSK, BORA, UNC5CL, KLF3, GTF2E2, CADPS2, HDX, SHROOM3, RHBDD1, KCNQ3, SPRYD7, SCD, TAF15, WDR90, ARMCX6,
SLC68A1, OR51M1, VWA5B1, ANKRD13B, RAB3GAP1, NFYA, DNAH5, VAMP7, UCHL5, GOLM2, SSR3, IKZF2, TSPAN32, EEF2, CC2D1A, MYEF2, IPCEF1, PDE4DIP, DLG1, IFNA16, ACE, CCDC68, PKP4, FHIP2A, ENOX1,
NOL7, EVI5L, TMEM165, ZSCAN2, FKBP1C, DFFB, ARMC10, SLC39A14, ZNF559, ZSCAN16, POU2F1, CREBL2, SLC27A4, UNC13C, RSRC2, CD47, LRRC8D, PTGS1, BMF, TMEM171, BUD31, SLC20A2, CHCHD2, APOL2, U2AF1L4,
BECN1, IFNB1, TCHP, MAP3K19, HCFC2, REST, HAL, TEKT1, CHRD, NARS2, BORCS7, MTMR12, FAM13A, ZBED2, PCDHAC2, ALG13, ARL2, SH2B3, GRXCR1, LRRN1, ATAD3B, USP9X, SDHAF3, ZNF512B, TM9SF1,
EXTL2, ZFP90, CD9, SPTLC3, MRPL20, NOSTRIN, ABCB9, PPP1R8, NQO1, DNAH10, NOA1, EMC1, NDUFB1, KIAA0930, TNK2, SLCO1B1, UFC1, B4GALT7, NPY5R, GTF2I, SNX9, SPATA18, PPA1, BCKDHA, ADGRG3,
EIF4A2, LZTS3, GALNS, RUNDC3B, RGS19, NABP2, EPCAM, NPR1, ISG20L2, DAW1, RAD23B, GRSF1, MBTPS2, RAB23, CEACAM19, CNPY3, NOL11, TOMM22, NUDT1, CPSF2, LAP3, CEP72, HEPN1, UFM1, LLGL2,
OSGEPL1, EIF1AX, COG5, TTC17, TSPAN6, MYOG, RBBP8NL, BTBD10, MRPS26, CEACAM16, SRSF1, TMIGD1, AJAP1, SYNGAP1, RPAIN, TMEM89, DNMT3B, RBBP7, PSPC1, PHTF1, PHC2, FADS6, CMTM6, GBA1, EEF1AKMT3,
GALNT11, CST9, HIPK2, TBL1XR1, GLS2, ABCE1, H2AC19, DRC7, PRDM8, RBM10, ATXN1, ZNF44, SLCO4C1, QSOX2, IFNA7, HADH, HSPA5, CNOT4, LRRK1, TKT, CFAP184, PNN, PELI1, CHRNA4, ADCY4,
URB1, RERGL, MICOS10, CHID1, APOBEC3A_B, SUPT6H, HINT1, KYAT3, ZNF239, MAPDA, AIMP2, LHX1, CRIPT, ZNF618, MRPL45, CRISPLD1, TMOD3, RHOBTB1, OR10X1, HAUS8, HSPBAP1, TPD52L2, PRAG1, ARL6, AKAP7,
H2AP, RPS15, HNRNPK, GNPTAB, DYM, NUDC, ZNF37A, PSKH1, ITGB1, AVPI1, ARHGEF38, CWH43, PHF2, WDR73, CSRNP3, NRIP3, AMT, AUP1, ARL6IP4, PKM, NLRP4, BBS9, ODAD1, ERCC3, IRF3,
ANP32A, MTRF1L, NCOA1, PPA2, ATP5PF, ELAVL1, EPSTI1, CIAO1, TRA2B, ABCA7, WNT4, FIP1L1, PRMT1, PPFIBP2, PNPLA8, ADAMTS20, PIF1, ABLIM3, PCCA, ARMH3, CAPN6, HDAC10, OVGP1, CDKN1C, SNUPN,
CDC25A, NCKAP5L, DNAI7, CEP97, B4GALT2, PQBP1, PRPF19, LIN28A, SAC3D1, FMO1, ESRP2, H2AX, PLAAT5, CIITA, PER3, IL4I1, TRIO, MRGPRD, PCGF1, CKAP5, NONO, CROCC, PTPN2, PITPNM1, ZNFX1,
DNAJC13, MYB, GLOD5, GTF2E1, GARIN6, DCAF5, MAP7, TAF12, SLC25A53, DDIT4, SCARB2, SRSF2, SMN2, GSTO2, MSMP, CHTOP, ZMYM5, PGLYRP4, TTC32, CACNG5, ZNF540, CCR9, REL, MMP10, MED16,
HSP90B1, PKIG, CCDC85B, DYNC1H1, TRPM7, LRRC34, CRY1, SNX30, UQCRFS1, ZNF362, TALDO1, FGFR1OP2, DHX36, TCTA, ALG8, HROB, AKAP8, NPC2, XRCC4, TARS1, MPP7, INO80D, EXOSC3, FOXJ1, COX7C,
ANKRD45, BUB1, SENP1, GOLPH3L, MAML1, ZXDB, TIMM10, GPATCH2, OAZ3, ZNF513, UBAP2L, SELENBP1, NDUFS6, MELK, SCAMP2, KXD1, TBC1D30, LEO1, NELFB, TRIM47, KNDC1, VSX2, VWC2, ZNF296, NIPSNAP2,
SYCP2L, TAF13, KIAA0753, BAG5, THOC2, DDO, PPM1G, YPEL5, SLAIN1, KLHL11, UBA7, BTBD8, ETV3, PDK4, DDX60, RBMXL1, EPS8L1, GPR149, KDM5A, CYTIP, SUDS3, NANS, POLK, SMARCAD1, PHB1,
PPP4R1, CSNK2A2, FAM186B, SSMEM1, MRPL55, CDK12, LAMTOR2, COPG1, FAM186A, PODXL2, FRMPD4, SMOX, CDC42EP3, CPSF7, DDIAS, DZIP1L, ALDH5A1, SIM2, EXOC7, CREB3L1, UCP3, SMPDL3A, TEP1, RTP3, ACOT9,
TBL1X, TBC1D12, RAB26, FKBP14, HS2ST1, GANC, TRNAU1AP, SS18L2, NUP50, ANO3, MX1, TRIM46, ZXDA, ADPRS, TRPM6, DEXI, CLXN, ANGPTL5, CANX, USP54, OR51Q1, SMCR8, HSCB, FOXO3, KSR1,
SHC2, UBE2M, IFNA17, CCDC69, ZNF620, CSNK1G2, WDR55, LARP4B, KAT6B, RPS25, MS4A6A, HAT1, LYSMD4, MMUT, TMEM229B, MYO5B, ACO2, CTSV, RANBP3, ACYP1, CCDC91, FBLN7, KHSRP, USP1, OCRL,
CYP4B1, AGR2, PACS1, NOTO, FMR1, FITM1, HEATR9, STAC, MAPK4, NEURL1B, SYNE1, COL9A3, CHRNA1, COX6C, DYNLT2, POLR3B, VCP, ATP1B1, PDCD5, CLCN6, KDM7A, DHRS1, MDM4, CHI3L2, EDRF1,
OR51T1, GFI1, LRRC4C, RXRB, TBC1D19, TESMIN, ZNF384, PPEF1, MCFD2, LDLRAD4, CD151, GARIN1B, CDC23, H2AC20, LDOC1, POP7, PLET1, OR4K15, MED31, SVIP, GKN1, H3C13, KCNH3, ATRIP, SRRM2,
TOPORS, TLX3, UQCC3, PHF5A, DSTYK, TPH2, SLC25A27, H2AC14, TRABD, GLT8D2, YPEL1, TUBGCP6, EMC3, CECR2, SAMD4A, ZNF280D, MATCAP1, POU6F1, MYOF, SMARCC2, PCDHA4, DCAF11, IFNLR1, ENAH, PLXDC2,
AGTRAP, DHX9, COQ9, RUVBL1, PTPRB, PPAN-P2RY11, EZR, ZC3H14, RUNDC1, HNRNPD, MAB21L3, CARMIL1, EVI2A, IFNA13, SF3B3, RDH14, COL11A1, IFI27L2, NDUFS4, FGFBP2, ZMYM2, RAB22A, RHBDL1, KDM2A, RFX5,
FILIP1L, NHP2, SKA1, LANCL1, SLC7A3, ZC3H18, PSMB7, PBX1, YAF2, PTPN13, SYT5, YY1AP1, CYB5B, EPC2, CPNE6, APPL2, TMEM117, TSPYL2, DCC, SLC4A2, PDCD2, BAG4, NCS1, ARHGEF3, TET2,
MAP4, SAFB2, GPR88, ALKBH1, TMC4, LDHAL6A, FSTL5, PRMT5, COX8A, KIF14, NDUFA8, SMAD9, DDAH1, ATP5F1A, MRPL1, ABCC3, KDM4E, UBAC1, MRPL49, RB1CC1, ARMCX4, LACTB2, APBA3, HDHD5, TRIM25,
NAP1L5, HSP90AA1, TDRP, TBCC, SEPHS1, HMGB1, SNAPC5, RPIA, S100Z, CCDC12, MAP9, PCSK4, FAM9B, TUBG2, TRIM38, SLC7A6OS, EIF6, ENTR1, ZDHHC6, CDK17, THBS1, TOP3A, PRPF6, UBTF, ARHGAP12,
PTGES3, RAD54L, MCTP2, CATSPERZ, TRAP1, SFTPA2, PIH1D1, RGMA, TMEM237, ZNF623, MTM1, MUC16, RGS6, COPB2, TIGD3, NDRG1, TMEM205, DR1, ANKZF1, UBASH3B, KPNA6, NOBOX, KANSL2, ZNF428, KLK10,
PMFBP1, ZNF514, TACR2, IFNA2, DEPDC4, RNF150, ACTL8, RAVER2, CCDC88C, COPS5, SLC25A11, FUS, FXYD5, ELF2, TSNAXIP1, CCDC124, CFAP299, DYNC2LI1, XPA, CNOT6L, SCN1A, SEPTIN9, TPRG1, SLAIN2, TOMM20,
ZFAND6, TESC, TIMM17B, ATP5ME, SPART, SKIL, ABHD2, STAMBP, ERN1, HPS3, KATNIP, CEP76, STRN3, DESI2, ATG4B, GTF3C1, U2AF1, ULK3, PGF, TNFRSF1A, IFNA21, CCDC25, NMNAT3, UBXN4, THEM6,
RPA3, ELF3, DNAJC3, LRRC8C, SON, PRRC1, YPEL3, CNIH1, DENND2C, FXR2, FAM89A, SPOPL, KLHL5, PNPLA6, PSMF1, PRDM5, SNRPD3, EMSY, DYNLT2B, TNFRSF10C, H2AC12, LENEP, COG1, RNF4, LRRC3B,
NEK1, LRRFIP1, CABP1, RAD21, BBS10, DCTN2, TMED9, RPGRIP1, TRIP12, PKP3, PGPEP1, GMEB1, ERH, FES, PRXL2B, IRF2BPL, IRF9, BCAM, MARCHF10, PPP1R14B, PRTG, KCNA10, UNC93A, S100A13, TBX10,
PPP1R21, MRPL42, SNRNP40, SENP8, GLTP, SPEM2, NOL4L, NLRP13, GPR27, DRC5, CARD14, CDH2, CCDC141, DRC10, PABIR2, USP17L2, CELF1, CCDC181, DDX23, DQX1, VGLL4, PAX2, WDR35, MED24, CDC42SE1,
RILPL2, WNT7B, USP22, SPTY2D1, SPATS2L, IFT22, SERGEF, RPL14, PTMA, FAIM, CENPX, MYCBPAP, FSIP2, RPRD1A, ISYNA1, PLAAT2, MARCHF2, BANF2, ARHGEF28, ZCCHC10, USP42, BDH2, OCIAD1, STK17A, ZMYND10,
TRIM21, SAXO4, DYNC2I2, UPF3B, DCP1B, MACROD2, STK32B, LNPK, LNPEP, SCARF1, GPR132, NFKBIB, CLIC4, NR2C2, RALGAPA2, MROH8, SFSWAP, SLC39A9, SOCS3, EDDM3B, TRIM35, SEPTIN10, ERP29, SGO1, CCT7,
DNAJC7, ALDH6A1, B9D1, ZNF397, ARID5A, PDS5B, SECISBP2L, GFER, LMNB1, TEX14, PDZRN4, KDM3B, RAB7A, DNALI1, MRRF, TMEM248, RIPPLY3, C1QTNF2, MIA3, MAP3K8, AFAP1L1, GALNT8, GYS1, CCDC28A, ARFGEF2,
ZBTB10, RBM26, DRAM2, PCYT2, ILF3, CMTM4, CADM1, GOLGB1, RAB12, CLINT1, RTRAF, NUBPL, ZSCAN18, RPL19, LRPAP1, KLKB1, ALCAM, RALY, SLC30A6, HNMT, NLRP7, SUMO1, SLC27A3, ZBTB45, AGL,
METTL21A, GLRX2, GAR1, ROMO1, PSMC3, MED26, POLR2F, GCC1, ESF1, ZNF367, TEKT2, CCDC8, KCNE3, MDH2, XBP1, ACSS2, RAB41, ZNRF1, LENG1, KARS1, GTF2H3, PSME4, FIS1, PPHLN1, H1-4,
VAPB, KCNG1, RPN2, PIAS1, MS4A8, RAET1E, UTS2B, LIPT2, SRPX2, STXBP5, NFE2L2, NAXE, AHCY, GNAI2, MAN1B1, EXOC3L2, TDG, ZDHHC9, HDAC2, HIBADH, HNRNPAB, TRAF3IP2, CACNA1E, BNIP1, PKP2,
HNRNPC, SLC37A3, TM7SF3, RAPGEF5, LXN, ZNF3, GPRC5C, DSC3, BRF2, CUX2, GLI2, PSME3, DNAJB13, BICRA, XRCC6, H1-2, SPIDR, PELI2, SERAC1, COA3, STK26, CFAP57, EPS15L1, FAM78A, CHD1L,
ZNF300, LRPPRC, ZNF470, GPR173, GNB2, ZRANB2, CS, CCDC150, APMAP, UBALD2, NLRP12, BHLHA9, SECTM1, EIF4A3, ZKSCAN1, SPAG17, OLA1, MRPL16, CCDC86, AGR3, ATXN2L, SLX9, RHOJ, BLM, SAFB,
PRPF31, SRRM1, UBA2, SLC34A2, ERLIN2, NDUFA3, NUP155, ZNF207, CRIP2, RBL2, STIP1, GPALPP1, RAB6C, NSFL1C, PDZD9, GPR150, ANKRD34C, CHMP2A, SPAG7, HEXIM1, RPL3, SDHAF2, CHERP, TXNDC16, SSC5D,
IFNA5, NHERF2, LHX6, PSMD5, FMNL2, KLC4, RASSF4, EXT1, HLCS, H3-5, MTCH1, ASCC3, ZNF609, ZSCAN29, EIF2S2, CLDN8, CDNF, RPS16, PCNP, HSPA9, TPPP, SZT2, TRMT2A, BEND4, PKIA,
ARFIP2, SF3A3, PCCB, ZNF454, TXNRD2, RNF214, NR3C1, ABCA9, INO80E, CAMK1D, ZMIZ2, HIF3A, PLA2G10, PURG, MRGPRE, HIF1AN, ESM1, DYNLRB2, ZNF579, TRAPPC3, GHDC, TMEM74, OLR1, RPL10A, LAPTM4B,
PAK1IP1, TTLL1, SORCS1, ZRANB3, MPHOSPH8, CMTM2, HYCC1, BAG3, SYAP1, TNFSF10, MBTD1, MED4, RTP5, IFNA6, H2BW2, RBM5, CNTROB, BTBD9, GIT2, NUDT12, ACADM, SRPK3, RPAP3, ERCC1, SRRT,
IFNGR2, TOP1MT, NUDT14, GID8, ARL3, ACBD6, CNTD1, CHD3, ALYREF, TMEM143, SETD1A, BSDC1, TGM5, PFN1, ILKAP, POLD2, PRMT8, CAMLG, PCBD2, RNF113A, ATP6V1B2, FHAD1, CAPRIN1, SRP54, MTFR1L,
PPOX, CCDC186, KRT86, INPPL1, PPEF2, LHFPL3, EME1, BATF2, TFDP2, RSPH1, RTF1, PTBP1, TMEM233, GPR135, MFSD6, CDH23, CFAP300, DYNC2H1, RPS6KA6, ESPL1, SMARCA2, TMEM9B, PTPN11, PAX3, CACNA1G,
SRD5A1, NGLY1, ANKRD34B, LIFR, EPB41L1, CIP2A, TBC1D20, CFAP53, PLK5, ZDHHC18, ZNF81, DCPS, HOXB3, TMEM138, NIT2, EME2, OAS2, OR2D3, FKBP1B, NSUN6, GSPT1, FSTL4, PXMP4, LONP2, MGRN1,
ATXN7L2, CFAP74, LRP5, DNAH7, ENO1, OXER1, GMPPB, NODAL, HNRNPLL, MTUS2, ZNF683, TP53I3, RASSF3, PUS1, SLC18A2, PCNT, PEX19, PHF14, DEK, IFNA10, RPL13A, KCNN4, ANKRD24, ERCC5, HTATSF1,
UCN3, SIGLECL1, TMC5, PCDHB12, IFNA8, ARMC3, CBX8, MAP7D2, SPAG9, ANXA13, FGL1, APIP, FUT8, METTL21C, ANKRD39, TMEM67, ZNF217, RPUSD4, CRY2, CMAS, TCEAL9, RBL1, SLC35B4, PODXL, IFT80,
PRR33, DAAM1, PLSCR5, AJUBA, LDLRAP1, ZNF282, TRIM73, CCDC9B, HECTD2, CEP20, NELFA, GRIK1, ZNF707, FAXDC2, FAM131B, RNF215, OGFOD2, NOTCH1, RBM41, DPYSL3, ZFP2, MAPK1IP1L, WIZ, ZNF146, AGPAT4,
SSBP2, PKNOX2, ELOVL5, UBA3, KIAA1143, RITA1, TM4SF1, GALNT3, ZNF75D, MAB21L4, H2AC6, IER5, TSPAN1, SF3A1, GCSH, DRAXIN, TAMALIN, MSX2, SPATA33, BLVRB, EML2, TRANK1, MSANTD4, GABPB1, SNX33,
IZUMO3, COL19A1, PABPN1, POLR2B, EGLN1, AGBL2, FZD9, SRCIN1, PDE4D, CD3D, BSPH1, DNA2, MOCS2, PMPCA, PREB, XRN2, MACROD1, SYK, ICA1L, IFT54, ARSA, PRPF4, ZNF644, SAMD12, SCRN3,
H3C7, MAPKBP1, SPTBN1, FARP2, GNPNAT1, KRT19, SMCO4, ZNF593, H3-4, ACAP1, ABCD2, USP17L20, CYB5R1, MANF, SUCLG2, RNF43, PRDM11, LMNA, CLCC1, ZNF501, SLC46A3, PLRG1, WWP1, ALKBH5, RBM44,
CETN3, PLAC8, FUBP1, DNAI1, CLPSL2, SPDYC, IFNA4, CD59, CRISP3, NNT, EVX2, KLRG2, LARP4, RASGRF1, GPR45, ARHGAP15, ICE1, LSM6, YWHAZ, OTUD7B, SLC36A4, ZC3HAV1, UBXN7, GPR107, CDC14A,
TRABD2A, CDCA7, HDDC3, ZC2HC1A, HSPBP1, PRKAB2, PBX3, TTC12, DBX2, AK4, RPL26, RBMS2, RNF122, LRBA, GTF3A, ZNF48, EIF4EBP3, APBA1, MTREX, ZBTB3, NAALAD2, TMED5, LKAAEAR1, GFOD1, SUOX,
MFNG, CTSD, ZNF830, SEMA3E, MRPS11, POLR1D, FKBP3, CCAR1, MDFIC, MAGED2, CCDC82, GON4L, MCU, TESK2, TRPV2, SDHAF4, CELSR2, UBE2I, IL3RA, ZNF488, IRAK1BP1, SNRNP200, COG3, CWC25, UNG,
REM1, VDAC3, QRICH1, STARD8, XK, ZBED4, CETN2, PHYHIP, TMEM47, PDCD10, C1GALT1, ZNF649, LDLRAD3, PRKAR2A, SETD9, KATNA1, EVC2, DNAJB1, ITM2B, RNASEH1, ABCA3, UBE2K, BRD7, PHACTR3, FDXR,
EN1, PIGQ, CCDC39, SPINK8, SAAL1, SHARPIN, ATF3, PHF12, ZNF586, CRACDL, COMMD3, CCNDBP1, SLC25A12, PNLIPRP3, TJP3, HMGN3, NFKB1, CCDC40, PCP4, RASGRF2, CCDC15, ZCCHC24, LIMA1, MMP1, GCC2,
DNAI2, CNTF, TBX2, CACNG1, GEMIN5, RSPH4A, USP17L10, COX6B1, SYF2, NDUFAF4, STON1, SSX2, FAM174B, SCN3B, STAM2, WRAP53, CCDC85A, CPSF3, HDGF, EFCAB10, H3-3B, UQCRB, PDE8A, TRAK2, FJX1,
CLYBL, MSLN, MTA2, CDK9, TRAPPC8, BIRC7, PCDHB11, ARGLU1, ATIC, CDK16, RNF148, RAMAC, MRPS23, FKBP8, CIRSR, CIMIP2B, GPR3, SMTNL2, TBC1D13, IL18R1, ZIK1, TTI2, POLR1F, NDUFA12, SPA17,
THOC6, BCDIN3D, DNAAF1, CCDC158, CDHR4, PLAAT3, SCN2B, SAXO5, CYSLTR2, SHTN1, ZC3H15, KCNJ15, GABRE, PAFAH1B3, TGOLN2, VMO1, PPT1, RIMS2, CRACR2B, FARSA, SNX17, HSF1, NDUFB6, MRFAP1, DPPA2,
ZNF280A, MRE11, CNBD2, SYT6, MSI1, FAM117A, LYPLAL1, CTPS1, AFG3L2, CREB1, HNRNPU, MCM3AP, ERICH5, LUC7L2, ARSD, ASTL, RPS7, MRPS35, IFITM2, PCGF3, ZNF614, TYK2, CCDC172, SNX2, VPS37C,
CCDC142, CCDC167, AIMP1, HOXA1, ISG15, GPR155, TNFAIP2, SDAD1, NT5C, PATL1, QRSL1, ANKRD42, PIP4P2, USP6NL, SLC4A9, TSLIG3B, CKS2, AKT1S1, GPD2, STAT6, PTPRD, CHRNA3, SYNJ2, TBC1D1, DSTN,
ABCA12, SH3PXD2B, DDB2, PALB2, GNAL, H4C15, ATF5, STX8, ZNF135, WDR89, GOLGA3, HPS1, IFT70B, PLD5, RIIAD1, GAS2L2, CFAP70, RPL26L1, SCAMP4, TMUB2, EEF1D, KANK1, SNAI2, YBX1, ABCA5,
NAE1, PSMD13, ST20-MTHFS, HNRNPA3, TPM4, HESX1, ATP6V0B, ZNF474, MLF2, TRIM13, GOLIM4, VPS26C, CWC22, ECSIT, SLC38A10, CITED2, HNF4G, HNRNPM, FLOT2, IL36RN, RTP2, ADNP, ARHGAP26, POC1B, TADA2B,
AKAP17A, CDYL, PMVK, PRKX, RSPH9, TCTN3, DNAJC17, KIF3B, BCAT2, SNRNP25, SLFN5, TCOF1, CTNNA1, KCNJ6, TSHZ3, SLC6A8, SEC24D, MRPL32, S100A1, RAB30, FAM222B, ANO6, HOXA4, SRFBP1, SPSB3,
CES1, AQP3, LRRC23, LRRC43, DNAJC2, ZNF134, MCOLN1, HNRNPL, COG4, KIF16B, MED15, APEX1, KRT18, MAP6D1, KHDC3L, PAOX, NUCB2, NPM1, AFG2A, ARFGAP2, POLRMT, RSPH14, MRPS22, PNKP, GTF2B,
LGALS3, LIMS1, SF3B2, CABCOCO1, SPAG6, SUMF1, JKAMP, IDUA, CIBAR1, PPP6R1, ABCG8, CDIP1, AKR7A2, ATP5PD, AP1G1, ZBTB35, MTPAP, BOC, ARHGAP10, PTCH2, CHAMP1, PCDHB4, RBM8A, ARHGAP39, CETN1,
POLR3K, H1-0, DHX38, PTCH1, GVQW3, H2AC25, IPO4, INTS10, TIFA, RBKS, BPIFB6, NAP1L1, SNAP47, SPMIP9, GLYR1, GALM, LRRC45, OTP, MFSD8, GPR83, NF1, REPIN1, KCTD10, IRF2BP1, CFAP251,
CRCP, GPR62, CTTN, CENPF, RNF20, CES2, PFKP, PHIP, MTMR10, SET, PHF3, PLAUR, HEMK1, HSBP1, RRAD, CARD10, KCNH6, FZD6, CLDN1, COX11, ZSCAN30, PHF10, PRDX1, ASDURF, ANXA1,
SLC25A37, CYP46A1, H1-1, AGBL4, MGAT5B, SEMA6A, PAICS, ASCC2, WT1, GINS1, GORASP1, SHPRH, CNDP2, CCDC102B, USP17L21, IQCE, DTX1, MAP3K7CL, NUMA1, NMRAL1, ADPRH, KRT7, ZNF518B, YJU2B, BUB3,
SKIC8, UGDH, GPR75-ASB3, ZIM3, TOP2B, STARD3, DDX52, BICD1, GCDH, BRD8, ZNF839, KIAA2012, ZNF18, ALLC, EYA2, ATP6AP1, CADPS, SCGB2B2, NUMB, IFT38, ENTREP1, RHOU, SNAPC4, SETDB2, UNC13A,
YTHDC1, BUD13, ELP2, CALHM3, PPP2R5E, TSC22D4, TCP11L1, SMYD3, ILF2, PHLDB3, TENM1, AATF, AMDHD1, GLB1L, NPY2R, CDK4, SLC7A5, ACHE, LTB4R2, YPEL2, NME5, THAP12, MDM2, CNIH4, NFYB,
RAB6A, TMEM52B, HGSNAT, ARHGAP18, DNAJB6, ERAP1, NAV2, MCF2, DAD1, IMMP1L, KCNK1, SH2D5, SPAG16, POFUT1, ATP23, IFNA1, ANKRD49, MCRS1, TOR1A, KIF6, DNAJB11, YIPF2, H4C7, TPD52, THRSP,
E2F4, GABRA4, DNAI4, CRKL, ISOC2, EIF3K, CUL5, EFNA2, PIDD1, MARCKS, SERINC4, POLD1, H2AC7, RBM38, ADAD1, KIF2C, ZBTB44, TXK, AAR2, RASEF, TPST1, DHFR2, MRPL41, NMNAT2, SERINC5,
CTPS2, SETD4, ZNF121, NDUFAF5, MIF4GD, HMGN5, MMS19, CCAR2, STING1, PIH1D2, GET3, RER1, SLC35A2, RPL5, ROPN1L, ERICH3, GATA4, ESYT1, SPAM1, CHMP7, JMY, SHE, RGCC, ANKRD11, RTN4IP1,
WASHC4, PTRH2, RPL10L, PEX14, MBD5, NIT1, MYH10, SGSM1, BEND6, PLIN3, TMEM116, DNAJA1, RIGI, RPL28, ZNF740, HNRNPA2B1, BARHL1, CELSR3, CES3, HSPD1, SPAG8, FAM120B, KIF20B, SLC19A3, SH3BP2,
MAGEB16, LRRC61, G3BP1, H2AC1, OSBPL11, RPL36, TACR1, ACOT6, NUDT7, CARTPT, KGD4, DGLUCY, RELA, ESCO1, BTN1A1, THAP2, LINS1, IL25, ZNF287, POLR1G, DNAJB14, GLYCTK, SCTR, PLA2G5, TIMM29,
NEK6, AMN, TIPARP, DNAJC18, RNF115, SAMHD1, GGT6, APLP2, RFX3, USP30, ANKRD30B, POSTN, USF1, MEPCE, JPT2, KRTAP11-1, SUPT4H1, BLTP3A, KCNG2, TRIM67, ZDHHC12, H2AC21, RBM22, P2RX2, SENP7,
SYNCRIP, TNFAIP8, SLC35F4, RBM17, CCNT1, RUVBL2, FAM53C, SIN3A, IL7R, VAPA, PRR7, ZFX, FUBP3, ANKS6, ADAMTSL5, CALHM2, TSR3, SUN2, TMEM231, TCF25, CNPY1, PAXBP1, PYGO2, DLST, STYXL1,
TCP11X2, HIP1, ZFP28, AARS1, ECE1, SRSF11, TULP4, CHD4, CD2AP, UTP11, AAGAB, ATAD3A, EIF3G, ADGRF4, DGCR8, CYB5D1, CCNT2, ATRX, S100A9, RAB3IP, ZC3H4, LEMD2, MAGEB17, LEKR1, ZDHHC20,
RNASE11, VIM, TCEA2, RNF31, BICDL2, LYRM7, VPS72, TMC2, WASHC5, UBE2N, IFNA14, SCAP, FXR1, RIMS1, MRPL4, ZNF780A, EFNB1, CSDC2, TLN1, RGS4, PALS1, GLIS1, NLE1, THUMPD2, WDR11,
MAP3K15, CLEC16A, LMNTD2, GSC2, PFAS, ANAPC5, SPEF1, TNPO1, BRDT, RAD9A, TAS1R1, RPL7, RBM42, RPL35, RRP1B, LZTS2, KCNK3, TOPBP1, FKBP5, BNIP3L, GGA1, CAPN9, PLXNB1, TTC38, ARCN1,
ANXA2, EBPL, ITGB6, EIF3CL, CCDC121, ZNF780B, SART3, KRTAP8-1, HEY2, PLEKHA2, EDA, TRMT61B, ZFR, RASL11A, KTN1, SEMA7A, TMEM87A, ZNF608, TAAR1, KHDRBS1, PROSER2, AARS2, ANKRD12, JAM3, MRPL14,
VMP1, ACTL6A, SMCO1, ZMYM3, TMEM9, TRIM68, TMPRSS3, NFKBID, SRP72, NDUFB5, TCEA1, GPBP1, CTTNBP2NL, NXF1, TRPM5, HOXA9, RRN3, TUBG1, EDIL3, SMARCA4, TUFM, COPS7B, AGO4, COX5B, ANXA9,
NIPAL3, TM9SF3, ZNF570, MCRIP1, MIMS2, TSPAN12, SLC27A6, TXLNA, EFHC1, ADAM29, HMX2, TVP23A, PECR, RINT1, ANKRD33B, MTIF3, ZBBX, ECHS1, DCAF8L1, RETNLB, SMOC1, ZNF544, USP44, ATM, ZBTB17,
SUGP1, TFB1M, ZNF615, LAMTOR5, NYAP2, IQCK, SMG6, CHCHD3, MORF4L2, ZSCAN20, HYAL4, C1GALT1C1, RANGAP1, TMEM121, BACE2, BDH1, SYPL1, THOC7, MAP3K4, SBNO1, DERL1, LRRC25, GDF10, UBQLN2, IDH3B,
AFF3, GIPC3, PIGS, ADRB2, AK7, DNPEP, ZNF768, ISCA2, HEPACAM2, NEK8, RIC3, SERTAD2, DNM2, SGPP1, TCTN2, PCDH18, CREBBP, RSF1, TPP2, CAPNS1, SCAF8, ARHGEF15, PSMD9, TLK1, G3BP2,
SLC35H1, MYD88, HARS1, KIF23, DVL1, PHF11, WWOX, SNTN, ZNF80, TLR9, NUDT6, MRPL19, ZNF132, MTIF2, ZNF169, PPP4R3A, CARD8, PFKM, BLOC1S6, AIM2, OXSR1, DNAH9, SAP30BP, GLO1, PELP1,
TENT4A, SELENOH, IFT25, CNNM3, FAM161A, ABCD3, ST13, ANKS1A, CEP350, UBFD1, EWSR1, ATP5IF1, TMED4, HDAC9, HDGFL2, DHCR7, ZFR2, ADCY5, ING5, KIAA1217, TRIAP1, ASTN2, KEL, HAUS1, ARL13B,
INTS12, TSG101, CCDC180, H2AC11, WDR54, CALML3, DDRGK1, RPL27, MAPRE3, IFT70A, TXNDC5, CPSF6, AIFM1, ZNF627, SAMM50, MYCBP, SLC10A2
